DG(18:1n7/0:0/20:4n3)
Homo sapiens, Harmonizome dataset HMDB Metabolites of Enzymes

Link: http://www.hmdb.ca/metabolites/HMDB56193
Set type: metabolite
Association: protein-metabolite associations by manual literature curation
Measurement: association by literature curation

Genes (108):
- AGK (acylglycerol kinase)
- AKAP13 (A-kinase anchoring protein 13)
- ARAF (A-Raf proto-oncogene, serine/threonine kinase)
- ARHGAP29 (Rho GTPase activating protein 29)
- ARHGAP45 (Rho GTPase activating protein 45)
- ARHGEF2 (Rho/Rac guanine nucleotide exchange factor 2)
- ARHGEF28 (Rho guanine nucleotide exchange factor 28)
- AWAT1 (acyl-CoA wax alcohol acyltransferase 1)
- AWAT2 (acyl-CoA wax alcohol acyltransferase 2)
- BRAF (B-Raf proto-oncogene, serine/threonine kinase)
- CDC42BPA (CDC42 binding protein kinase alpha)
- CDC42BPB (CDC42 binding protein kinase beta)
- CDC42BPG (CDC42 binding protein kinase gamma)
- CDIPT (CDP-diacylglycerol--inositol 3-phosphatidyltransferase)
- CDS1 (CDP-diacylglycerol synthase 1)
- CDS2 (CDP-diacylglycerol synthase 2)
- CEL (carboxyl ester lipase)
- CHPT1 (choline phosphotransferase 1)
- CIT (citron rho-interacting serine/threonine kinase)
- DAGLA (diacylglycerol lipase alpha)
- DAGLB (diacylglycerol lipase beta)
- DEF8 (differentially expressed in FDCP 8 homolog)
- DGAT1 (diacylglycerol O-acyltransferase 1)
- DGAT2 (diacylglycerol O-acyltransferase 2)
- DGAT2L6 (diacylglycerol O-acyltransferase 2 like 6)
- DGKA (diacylglycerol kinase alpha)
- DGKB (diacylglycerol kinase beta)
- DGKD (diacylglycerol kinase delta)
- DGKE (diacylglycerol kinase epsilon)
- DGKG (diacylglycerol kinase gamma)
- DGKH (diacylglycerol kinase eta)
- DGKI (diacylglycerol kinase iota)
- DGKK (diacylglycerol kinase kappa)
- DGKQ (diacylglycerol kinase theta)
- GAL3ST1 (galactose-3-O-sulfotransferase 1)
- GMIP (GEM interacting protein)
- KSR1 (kinase suppressor of ras 1)
- KSR2 (kinase suppressor of ras 2)
- LIPC (lipase C, hepatic type)
- LIPE (lipase E, hormone sensitive type)
- LIPF (lipase F, gastric type)
- LIPG (lipase G, endothelial type)
- LPL (lipoprotein lipase)
- MOGAT1 (monoacylglycerol O-acyltransferase 1)
- MOGAT2 (monoacylglycerol O-acyltransferase 2)
- MOGAT3 (monoacylglycerol O-acyltransferase 3)
- MYO9B (myosin IXB)
- PCYT1A (phosphate cytidylyltransferase 1A, choline)
- PGS1 (phosphatidylglycerophosphate synthase 1)
- PITPNM1 (phosphatidylinositol transfer protein membrane associated 1)
- PLCB1 (phospholipase C beta 1)
- PLCB2 (phospholipase C beta 2)
- PLCB3 (phospholipase C beta 3)
- PLCB4 (phospholipase C beta 4)
- PLCD1 (phospholipase C delta 1)
- PLCD3 (phospholipase C delta 3)
- PLCD4 (phospholipase C delta 4)
- PLCE1 (phospholipase C epsilon 1)
- PLCG1 (phospholipase C gamma 1)
- PLCG2 (phospholipase C gamma 2)
- PLCH1 (phospholipase C eta 1)
- PLCH2 (phospholipase C eta 2)
- PLCZ1 (phospholipase C zeta 1)
- PLEKHM1 (pleckstrin homology and RUN domain containing M1)
- PLEKHM3 (pleckstrin homology domain containing M3)
- PLPP1 (phospholipid phosphatase 1)
- PLPP2 (phospholipid phosphatase 2)
- PLPP3 (phospholipid phosphatase 3)
- PNLIP (pancreatic lipase)
- PNLIPRP1 (pancreatic lipase related protein 1)
- PNLIPRP2 (pancreatic lipase related protein 2 (gene/pseudogene))
- PNLIPRP3 (pancreatic lipase related protein 3)
- PNPLA2 (patatin like domain 2, triacylglycerol lipase)
- PNPLA3 (patatin like domain 3, 1-acylglycerol-3-phosphate O-acyltransferase)
- PNPLA4 (patatin like domain 4, phospholipase and triacylglycerol lipase)
- PRKCA (protein kinase C alpha)
- PRKCB (protein kinase C beta)
- PRKCD (protein kinase C delta)
- PRKCE (protein kinase C epsilon)
- PRKCG (protein kinase C gamma)
- PRKCH (protein kinase C eta)
- PRKCI (protein kinase C iota)
- PRKCQ (protein kinase C theta)
- PRKCZ (protein kinase C zeta)
- PRKD1 (protein kinase D1)
- PRKD2 (protein kinase D2)
- PRKD3 (protein kinase D3)
- RAF1 (Raf-1 proto-oncogene, serine/threonine kinase)
- RAPGEF2 (Rap guanine nucleotide exchange factor 2)
- RASGRP1 (RAS guanyl releasing protein 1)
- RASGRP2 (RAS guanyl releasing protein 2)
- RASGRP4 (RAS guanyl releasing protein 4)
- RASSF1 (Ras association domain family member 1)
- ROCK1 (Rho associated coiled-coil containing protein kinase 1)
- ROCK2 (Rho associated coiled-coil containing protein kinase 2)
- SGMS1 (sphingomyelin synthase 1)
- SGMS2 (sphingomyelin synthase 2)
- SLC27A1 (solute carrier family 27 member 1)
- STAC3 (SH3 and cysteine rich domain 3)
- TNS2 (tensin 2)
- TRPC3 (transient receptor potential cation channel subfamily C member 3)
- TRPC6 (transient receptor potential cation channel subfamily C member 6)
- TRPC7 (transient receptor potential cation channel subfamily C member 7)
- UNC13A (unc-13 homolog A)
- UNC13B (unc-13 homolog B)
- UNC13C (unc-13 homolog C)
- VAV2 (vav guanine nucleotide exchange factor 2)
- VAV3 (vav guanine nucleotide exchange factor 3)
